# nucleocytoplasmic carrier activity

Organism: Caenorhabditis elegans
Source: Gene Ontology annotations
Aspect: molecular function
Evidence codes: IDA direct assay

Binding to and carrying a cargo between the nucleus and the cytoplasm by moving along with the cargo. The cargo can be either a RNA or a protein.

Genes annotated directly (1):
- ima-3 (Importin subunit alpha-3): enables, IDA PMID:31417366

Further genes annotated to more specific terms (14):
- ran-4 (putative nuclear transport factor 2)
- xpo-7 (Exportin-7)
- ima-1 (Importin subunit alpha-1)
- xpo-1 (Exportin-1 C-terminal domain-containing protein;Importin N-terminal domain-containing protein)
- imb-1 (Importin N-terminal domain-containing protein)
- xpo-2 (Exportin-2;Exportin-2 C-terminal domain-containing protein)
- F42A6.6 (Hikeshi-like N-terminal domain-containing protein;Hikeshi-like domain-containing protein)
- Y69A2AR.16 (Exportin-4)
- imb-2 (Importin N-terminal domain-containing protein)
- imb-3 (Importin N-terminal domain-containing protein)
- F53B2.5 (Importin subunit alpha)
- ima-2 (Importin subunit alpha-2)
- F23F1.5 (Snurportin-1)
- tsr-1 (Xpo1 domain-containing protein)

Identifier: GO:0140142
Synonyms: nucleocytoplasmic importin/exportin activity
Parent terms: is a molecular carrier activity
Child terms with annotated genes: nuclear export signal receptor activity (5); nuclear import signal receptor activity (11)
